Organism: Homo sapiens
Source: GeneSigDB
Tissue: Prostate
Study organism: Human
Platform: affy_U133Plus2
Source paper: PMID 20035976, Figure1B1

Genes (25):
ALPL, BGLAP, BMP1, BMP10, BMP15, BMP2, BMP3, BMP4, BMP5, BMP6, BMP7, BMP8A, BMP8B, BMPR1A, BMPR1B, BMPR2, BST1, BST2, IBSP, MEPE, OTP, POSTN, PRG2, SPP1, UBL7

Signature: Prostate_Furusato10_52genes_HighGradeTumorEpithelialCells
Figure 1B. cDNA microarray expression of osteogenic genes in epithelial and stromal cells: POSTN vs high grade tumor epithelial cells
